Organism: Homo sapiens
Source: miEAA, HMDD precursor

microRNAs (2):
- hsa-mir-146a
- hsa-mir-21

microRNA set: Autoimmune Lymphoproliferative Syndrome
